Organism: Danio rerio
Source: Alliance of Genome Resources disease annotations
Evidence codes: IEA electronic annotation

Associated genes (7):
- shhb (sonic hedgehog signaling molecule b): implicated via orthology, IEA based on Shh (Mmu)
- sufu (suppressor of fused homolog (Drosophila)): implicated via orthology, IEA based on Sufu (Mmu)
- gli1 (GLI family zinc finger 1): marker via orthology, IEA based on GLI1 (Hsa)
- ptch1 (patched 1): marker via orthology, IEA based on PTCH1 (Hsa) | implicated via orthology, IEA based on PTCH1 (Hsa), Ptch1 (Mmu)
- ptch2 (patched 2): implicated via orthology, IEA based on Ptch1 (Mmu)
- shha (sonic hedgehog signaling molecule a): implicated via orthology, IEA based on Shh (Mmu)
- smo (smoothened, frizzled class receptor): marker via orthology, IEA based on SMO (Hsa)

Disease: nevoid basal cell carcinoma syndrome
A syndrome characterized by multiple early-onset basal cell carcinoma, multiple jaw keratocysts and skeletal abnormalities.
Identifier: DOID:2512
Synonyms: basal cell nevus syndrome; BCNS; fifth phacomatoses; fifth phacomatosis; Gorlin-Goltz syndrome; Gorlin syndrome
Parent terms: is a bone development disease; is a syndrome; is a Odontogenic Cysts; is a Multiple Abnormalities; is a Multiple Basal Cell Carcinoma
Child terms with annotated genes: nevoid basal cell carcinoma syndrome 1 (1); nevoid basal cell carcinoma syndrome 2 (1)
